Compound: DEXTROAMPHETAMINE SULFATE
Species: Homo sapiens
Database: DGIdb

Targets (16):
- OPRM1 (opioid receptor mu 1): PharmGKB
- SLC18A2 (solute carrier family 18 member A2): inhibitor; ChEMBL, TdgClinicalTrial
- CDH13 (cadherin 13): PharmGKB
- SST (somatostatin): NCI
- CYP2D6 (cytochrome P450 family 2 subfamily D member 6 (gene/pseudogene)): FDA, NCI, PharmGKB
- CA7 (carbonic anhydrase 7): activator; GuideToPharmacology
- CA5A (carbonic anhydrase 5A): activator; GuideToPharmacology
- TAAR1 (trace amine associated receptor 1): agonist; GuideToPharmacology, TTD, TdgClinicalTrial
- GFAP (glial fibrillary acidic protein): NCI
- CARTPT (CART prepropeptide): TdgClinicalTrial
- ADRA2A (adrenoceptor alpha 2A): TEND
- DRD1 (dopamine receptor D1): PharmGKB
- ADRA1A (adrenoceptor alpha 1A): TEND
- SLC6A3 (solute carrier family 6 member 3): inhibitor, other/unknown; ChEMBL, GuideToPharmacology, NCI, PharmGKB, TEND, TdgClinicalTrial
- DRD2 (dopamine receptor D2): PharmGKB
- SLC6A2 (solute carrier family 6 member 2): inhibitor, other/unknown; ChEMBL, GuideToPharmacology, TdgClinicalTrial
